Organism: Macaca mulatta
Source: Gene Ontology annotations
Aspect: cellular component
Evidence codes: IBA biological aspect of ancestor; IEA electronic annotation

Genes annotated directly (2):
- KCNJ13: part of, IEA
- KCNQ1: part of, IEA

Genes annotated directly: part of, IBA; IEA (5):
- LRRC8D (leucine rich repeat containing 8 VRAC subunit D)
- LRRC8A (leucine rich repeat containing 8 VRAC subunit A)
- LRRC8C (leucine rich repeat containing 8 VRAC subunit C)
- LRRC8E (leucine rich repeat containing 8 VRAC subunit E)
- LRRC8B (leucine rich repeat containing 8 VRAC subunit B)

Further genes annotated to more specific terms (260):
MICU3 CACNG5 SCN1A TRAPPC1 DPP6 KCNA3 GLRA1 KCNA1 KCNIP1 LRRC26 GABRB3 CACNA2D2 KCNJ3 KCND2 CHRNA4 A0A5F7ZJD3 KCNA5 KCNJ6 SCN4B OSTM1 ABCC8 MICU1 SHISA8 KCNAB2 SCN5A
KCNB2 CACNA2D1 KCNA6 GLRA3 CHRNA6 SCN3A KCNH1 CACNG1 TRPC1 ATP5MC1 HTR3A STAC3 ATP5MC3 CACNA1H CACNB3 GABRA4 SESTD1 CACNB1 MRPS6 KCNC2 CACNG4 KCNA4 GRIA3 CATSPERG CATSPER1
VWC2 SMDT1 ATP5MG SACM1L A0A1D5QXE5 LOC719678 KCNE3 CHRNA5 CACHD1 ATP6 KCNH5 CACNB4 GRIN2A AKAP6 KCNC4 ZNF319 SCN2A CACNB2 CHRNG KCNQ4 CACNG6 CNGA3 KCNG1 KCNJ9 GRIN2C
TRPC3 CHRNA7 CALM3 CPT1C ABHD12 VWC2L GLRB TRPC4 CHRNA10 KCNH2 CACNA1I CACNA1A LRRC38 DPP10 TRPM4 HTR3B LRRC52 RYR1 CACNA1F UNC80 KCNG4 PDE4D KCNIP2 GRIA2 AMIGO1
KCNC3 ATP5PB ATP5F1E ATP5MJ KCNC1 ATP5ME CLCN7 KCNF1 CNTNAP2 SCN11A CNGA4 CHRNB2 GRIK3 CATSPERE LOC707476 EFCAB9 NALF1 KCNMA1 SHISA6 PKD1 CNGA1 KCNIP3 A0A5F7ZTZ8 NALCN CACNG7
CHRNB3 ANO6 KCNE4 CHRND CCDC51 KCNIP4 KCNB1 CACNG8 CHRNE GRIN3B CHRNA1 KCNJ11 KCND1 ATP5F1B KCNMB4 HCN2 CACNG3 GRIK5 LRRC55 KCNJ2 GRIK4 GRIA1 CHRNB1 KCNA7 SHISA9
KCNAB1 MCUB KCNQ3 ATP5PF KCNE5 HTR3E SCN2B SCNN1G LOC706691 GRIN1 CNGA2 CATSPERB GABRG2 CHRNA2 KCND3 DLG4 ABCC9 F7ALL9 HCN4 KCNV2 EPS8 CACNA1C ATP5F1A KCNA10 A0A5F8AJS7
CTTN TRPV6 KCNJ8 GRID2 GRIK1 ATP8 BEST1 VAMP2 SCN10A TRPC6 SCN1B LOC114669762 TRPC5 RYR2 SCNN1B F7GMK9 GRIN3A CNGB3 LOC699117 HTR3C KCNS3 CACNA1S KCNQ5 HCN3 ABHD6
TRPV5 SCNN1D KCNS2 CACNA2D3 GRIK2 NRN1 KCNQ2 CHRNA9 SCN8A CACNG2 ATP5F1D F6ZYK2 MICU2 KCNG2 KCNA2 ATP5F1C CATSPER2 KCNK1 KCNK4 KCNMB1 AKAP9 KCNS1 HUS1 CATSPERZ PTPA
KCNV1 OLFM3 KCNMB3 DONSON SCN3B ATP5MC2 CATSPER3 CACNA1B ABCB8 CHRNB4 CACNA1G TRPC7 CHRNA3 CACNA2D4 CATSPER4 SCN4A KCNJ5 SCNN1A FKBP1B CACNA1D GRID1 CACNA1E MCU GRIA4 SCN9A
GRIN2B KCNMB2 HCN1 PKD2 KCNG3 GRIN2D ATP5PD RYR3 A0A1D5QMD2 PKD2L1

GO term: monoatomic ion channel complex
A protein complex that spans a membrane and forms a water-filled channel across the phospholipid bilayer allowing selective monoatomic ion transport down its electrochemical gradient.
Identifier: GO:0034702
Parent terms: is a transmembrane transporter complex
Child terms with annotated genes: acetylcholine-gated channel complex (17); ionotropic glutamate receptor complex (37); cation channel complex (205); chloride channel complex (10)
